BCL2L12
Homo sapiens, miEAA, NPInter precursor

microRNAs (3):
hsa-mir-196a-2, hsa-mir-24-1, hsa-mir-6838
